Organism: Canis lupus familiaris
Source: Gene Ontology annotations
Aspect: biological process
Evidence codes: IBA biological aspect of ancestor; IEA electronic annotation

Genes annotated directly (1):
- DAGLA (diacylglycerol lipase alpha): involved in, IBA; IEA

GO term: retrograde trans-synaptic signaling by endocannabinoid
Cell-cell signaling from postsynapse to presynapse, across the synaptic cleft, mediated by an endocannabinoid ligand.
Identifier: GO:0098921
Parent terms: is a retrograde trans-synaptic signaling by lipid; is a trans-synaptic signaling by endocannabinoid
